# KCTD13

Organism: Homo sapiens
Source: Harmonizome dataset Pathway Commons Protein-Protein Interactions
Set type: interacting protein
Association: protein-protein associations from low-throughput or high-throughput protein-protein interaction data
Measurement: association by data aggregation

potassium channel tetramerization domain containing 13.  (NCBI Entrez Gene Database, 253980)

Genes (31):
SRPX, BTBD9, ANXA1, KAT7, LNX1, NEDD8, KLHL9, PIP, WRNIP1, LYZ, USP28, PPARG, PCNA, UBC, KCTD10, ZMYND19, MYO6, PLEC, KRT4, VTA1, ARMC7, NRF1, NUDT18, SPRTN, USP25,
ADRB2, ZG16B, LAMB4, POLD2, CUL3, TNFAIP1

Link: http://www.ncbi.nlm.nih.gov/gene/253980
